establishment of mitotic spindle orientation (GO:0000132)
Saccharomyces cerevisiae, YeastEnrichr library GO Biological Process 2018

Set type: genes annotated to a Gene Ontology biological process

Genes (15):
ACT1, ARP1, BCP1, BNI1, CIK1, DMA1, DMA2, DYN1, JNM1, KIP3, LDB18, MYO2, NIP100, PAC1, SNF1
